Organism: Homo sapiens
Source: Enrichr library Cancer Cell Line Encyclopedia
Set type: genes highly expressed in a cancer cell line relative to other lines
Resource: https://portals.broadinstitute.org/ccle/home

Genes (139):
- A2M (alpha-2-macroglobulin)
- ABHD2 (abhydrolase domain containing 2, acylglycerol lipase)
- ACAN (aggrecan)
- ACKR1 (atypical chemokine receptor 1 (Duffy blood group))
- ADAMTS17 (ADAM metallopeptidase with thrombospondin type 1 motif 17)
- ADRA2A (adrenoceptor alpha 2A)
- ANKH (ANKH inorganic pyrophosphate transport regulator)
- AP3B2 (adaptor related protein complex 3 subunit beta 2)
- AQP1 (aquaporin 1 (Colton blood group))
- ART3 (ADP-ribosyltransferase 3 (inactive))
- ASTN1 (astrotactin 1)
- B3GNT7 (UDP-GlcNAc:betaGal beta-1,3-N-acetylglucosaminyltransferase 7)
- BPIFB1 (BPI fold containing family B member 1)
- C10orf90 (chromosome 10 open reading frame 90)
- C1QTNF1 (C1q and TNF related 1)
- C1QTNF2 (C1q and TNF related 2)
- C9orf50 (chromosome 9 open reading frame 50)
- CA5B (carbonic anhydrase 5B)
- CA6 (carbonic anhydrase 6)
- CADM3 (cell adhesion molecule 3)
- CADM4 (cell adhesion molecule 4)
- CAMP (cathelicidin antimicrobial peptide)
- CDKN2B (cyclin dependent kinase inhibitor 2B)
- CEMIP (cell migration inducing hyaluronidase 1)
- CLDND2 (claudin domain containing 2)
- CLEC3A (C-type lectin domain family 3 member A)
- CMTM5 (CKLF like MARVEL transmembrane domain containing 5)
- COL15A1 (collagen type XV alpha 1 chain)
- CPN1 (carboxypeptidase N subunit 1)
- CPXM2 (carboxypeptidase X, M14 family member 2)
- CSPG4 (chondroitin sulfate proteoglycan 4)
- CTLA4 (cytotoxic T-lymphocyte associated protein 4)
- CTNNBIP1 (catenin beta interacting protein 1)
- CYP27C1 (cytochrome P450 family 27 subfamily C member 1)
- DAP (death associated protein)
- DEFB124 (defensin beta 124)
- DHRS2 (dehydrogenase/reductase 2)
- DNAH9 (dynein axonemal heavy chain 9)
- DSCR8 (Down syndrome critical region 8)
- FAM20A (FAM20A golgi associated secretory pathway pseudokinase)
- FZD9 (frizzled class receptor 9)
- GAS7 (growth arrest specific 7)
- GDNF (glial cell derived neurotrophic factor)
- GFRA2 (GDNF family receptor alpha 2)
- GRM8 (glutamate metabotropic receptor 8)
- H1-9P (H1.9 linker histone, pseudogene)
- INHA (inhibin subunit alpha)
- INPP5F (inositol polyphosphate-5-phosphatase F)
- ITGA10 (integrin subunit alpha 10)
- ITGA9 (integrin subunit alpha 9)
- ITIH5 (inter-alpha-trypsin inhibitor heavy chain 5)
- KASH5 (KASH domain containing 5)
- KBTBD2 (kelch repeat and BTB domain containing 2)
- KREMEN1 (kringle containing transmembrane protein 1)
- KRT86 (keratin 86)
- LINC01711 (long independently transcribed non-coding RNA 1711)
- LOC100127888
- LOC100169752
- LOC100286925
- LOC100505727
- LOC151534
- LOC340037
- LOC386758
- LOC727924
- LOC90499
- LOXL3 (lysyl oxidase like 3)
- LOXL4 (lysyl oxidase like 4)
- LRRC4B (leucine rich repeat containing 4B)
- MAGEA8 (MAGE family member A8)
- MAGEC2 (MAGE family member C2)
- MBLAC1 (metallo-beta-lactamase domain containing 1)
- MDFI (MyoD family inhibitor)
- MEGF10 (multiple EGF like domains 10)
- MMP16 (matrix metallopeptidase 16)
- MOSMO (modulator of smoothened)
- NAA11 (N-alpha-acetyltransferase 11, NatA catalytic subunit)
- NES (nestin)
- NFATC2 (nuclear factor of activated T cells 2)
- NGFR (nerve growth factor receptor)
- NOTCH4 (notch receptor 4)
- NPAS2 (neuronal PAS domain protein 2)
- NPPC (natriuretic peptide C)
- NPTX2 (neuronal pentraxin 2)
- NTM (neurotrimin)
- OBSL1 (obscurin like cytoskeletal adaptor 1)
- OLIG1 (oligodendrocyte transcription factor 1)
- OLIG2 (oligodendrocyte transcription factor 2)
- OR10A3 (olfactory receptor family 10 subfamily A member 3)
- P2RX6 (purinergic receptor P2X 6)
- PASD1 (PAS domain containing repressor 1)
- PAX3 (paired box 3)
- PCDHB11 (protocadherin beta 11)
- PCDHB15 (protocadherin beta 15)
- PDK2 (pyruvate dehydrogenase kinase 2)
- PLA2G7 (phospholipase A2 group VII)
- PLCD4 (phospholipase C delta 4)
- PLD5 (phospholipase D family member 5)
- PLP1 (proteolipid protein 1)
- PLXNB3 (plexin B3)
- POPDC1-AS1 (POPDC1 antisense RNA 1)
- PRAC2 (PRAC2 small nuclear protein)
- PRELP (proline and arginine rich end leucine rich repeat protein)
- PRSS33 (serine protease 33)
- PYROXD2 (pyridine nucleotide-disulphide oxidoreductase domain 2)
- REM1 (RRAD and GEM like GTPase 1)
- ROPN1 (rhophilin associated tail protein 1)
- ROPN1L (rhophilin associated tail protein 1 like)
- RPL10 (ribosomal protein L10)
- S100B (S100 calcium binding protein B)
- SAGE1 (sarcoma antigen 1)
- SEC14L2 (SEC14 like lipid binding 2)
- SERPINA3 (serpin family A member 3)
- SERPINA5 (serpin family A member 5)
- SFRP1 (secreted frizzled related protein 1)
- SLC14A1 (solute carrier family 14 member 1 (Kidd blood group))
- SLC22A17 (solute carrier family 22 member 17)
- SLC25A31 (solute carrier family 25 member 31)
- SLC26A2 (solute carrier family 26 member 2)
- SLC4A3 (solute carrier family 4 member 3)
- SORCS1 (sortilin related VPS10 domain containing receptor 1)
- SOX10 (SRY-box transcription factor 10)
- SOX6 (SRY-box transcription factor 6)
- SSR4P1 (signal sequence receptor subunit 4 pseudogene 1)
- ST8SIA5 (ST8 alpha-N-acetyl-neuraminide alpha-2,8-sialyltransferase 5)
- SUFU (SUFU negative regulator of hedgehog signaling)
- SYTL5 (synaptotagmin like 5)
- TENT5D (terminal nucleotidyltransferase 5D)
- TF (transferrin)
- TGFA (transforming growth factor alpha)
- TMEM121 (transmembrane protein 121)
- TMEM229B (transmembrane protein 229B)
- TMPRSS5 (transmembrane serine protease 5)
- TRIM51 (tripartite motif-containing 51)
- TRPV2 (transient receptor potential cation channel subfamily V member 2)
- TTYH1 (tweety family member 1)
- VGF (VGF nerve growth factor inducible)
- WWP2 (WW domain containing E3 ubiquitin protein ligase 2)
- ZCWPW1 (zinc finger CW-type and PWWP domain containing 1)
- ZNF689 (zinc finger protein 689)

Set: HS695T SKIN
